Organism: Homo sapiens
Source: Gene Ontology annotations
Aspect: biological process
Evidence codes: IEA electronic annotation

Genes annotated directly (1):
- UQCRQ (ubiquinol-cytochrome c reductase complex III subunit VII): involved in, IEA

Further genes annotated to more specific terms (3):
- ATF2 (activating transcription factor 2)
- GRIN3A (glutamate ionotropic receptor NMDA type subunit 3A)
- KCNE1 (potassium voltage-gated channel subfamily E regulatory subunit 1)

GO term: pons development
The process whose specific outcome is the progression of the pons over time, from its formation to the mature structure. The pons lies above the medulla and next to the cerebellum. The pons conveys information about movement from the cerebral hemisphere to the cerebellum.
Identifier: GO:0021548
Parent terms: is a animal gross anatomical part developmental process; part of metencephalon development
Child terms with annotated genes: trigeminal motor nucleus development (1); abducens nucleus development (1); vestibular nucleus development (1); facial nucleus development (1)
